EGR1 GM12878 HG19
Homo sapiens, ChEA3, ENCODE ChIP-seq library

Content: genes bound by the factor in one ENCODE ChIP-seq experiment

Putative targets (2692):
MIR663A, RPL5, MYLIP, DNAJC1, DNAJC18, MED9, EXOSC6, SMARCC2, MIR3939, SEC14L1, ABHD17C, MRPS24, H3C3, ZNF48, PPM1E, HEY1, DONSON, SARAF, AGGF1, TKFC, SPOCD1, PLOD1, IRF3, CEP78, MIR4734,
ZSCAN12, TNPO3, TUFM, SNHG9, KAT2A, ZC3H18, IDH3B, H4C12, CBFB, PHF6, FAM86FP, CPNE8, LRRIQ3, CLP1, ZFAS1, SLC39A3, CMTR2, SNORD55, ACTA2, TRAPPC5, ZSCAN21, DPP8, PPIE, PGD, USP37,
ELOF1, TMEM134, ATP8A1, ATMIN, BTBD2, BPGM, EZR, PPP1R21, TIMM8B, SPOPL, TUBA1C, TSSC4, NOSIP, GMFG, ISL2, UBA3, LARS2, CDADC1, VTA1, H2BC5, RFXANK, MRPL23, SNORD58C, MTERF4, LMTK2,
MCRS1, PHF14, GATD1, GTPBP10, GRHPR, GTF2H1, EPS15L1, JUNB, CTDP1, APLP1, ZNF23, HNRNPLL, EIF2B3, PPIL4, KLHL12, VAMP2, B2M, POR, PRKCD, JPX, GOT2, CABIN1, MTX1, RPS3, ALDH1B1,
GNPTAB, LINC00494, CREB3, KCTD12, ING4, YEATS2, CYLD, EIF2B4, TNIK, WDR13, ODF2L, ETV3, GM2A, ZNF764, AK4, PRKCI, WDR24, CCDC69, VPS37A, DAGLA, PPP1R12C, EPB41L2, MTX3, FAM13B, IARS2,
ZNF547, FAM120AOS, KTI12, ACD, TCP1, GLRX3, NAIF1, PEX11G, ZNF410, MRPL13, GCSH, RNF34, IRAK2, MRPS23, UXS1, DNMT3B, IFT172, SLC25A5-AS1, MASTL, PRKAG1, PLA2G15, MSMO1, AASDHPPT, RNF144A, SDHD,
POLR1C, CWC27, ASCC3, DOK4, CBR4, ALG10B, ILF3, MIR4522, POC1A, TNFAIP1, NAGPA, DNLZ, RTN2, STAU1, ANKZF1, ALDH18A1, LYRM4, DENND4B, RPLP2, DHX9, ZC3H15, INTS4, ZNHIT2, ACADM, ATP12A,
INO80B, WDHD1, COQ9, YDJC, NISCH, RCSD1, PIM3, STRADA, GTF2IRD2, RTF1, UBE2L3, AAAS, ARPC4, RBM25, DDHD1, PCNA-AS1, PLEKHO1, SNORA78, TRIM33, TBK1, NKAP, NHLRC1, MZT1, LRCH4, GKAP1,
SRRM1, IQCE, NUDT15, MAPK8IP1, CNST, CA5BP1, ZNF24, TOB1, WASF1, LAP3, S100PBP, AGPAT2, LYST, NOAZFP, ZKSCAN1, TADA3, GON4L, AVPI1, BLOC1S5, P4HB, JRK, MAP3K1, ZNF816-ZNF321P, ZNF148, NDUFC2,
MIR3175, POLR1E, PPP1R15B, HLA-DRB5, MCAT, PIK3C3, NUP210, BCAP29, SAR1A, GPR157, CHMP4B, MAK16, RRS1, LMBR1, TMED5, RNU12, HSP90AB1, SNORD44, LRRC28, HDAC2, DENND6B, FLVCR1, FKBP1A, EXOC6B, N4BP2L2,
FTSJ1, MZF1, SLC36A1, MTFP1, HUS1, ANKRD42, GUSBP4, RFX1, PDS5B, CD19, XPO1, SYP, H4C2, NKIRAS2, ARID3B, IDUA, LRRC59, ARL5B, TRMT1, ZSCAN9, POU2AF1, GSK3B, SURF1, LRIG2, COX5A,
RPS7, ALDH2, EFR3A, COXFA4L2, CAMTA1, TRAF1, SUGT1, MXD1, RNF151, PEAK1, MIR3180-4, SLC25A53, ZFAND4, MINDY2, SUGT1P3, HCFC1R1, WASF2, PARM1, COX16, SEZ6, PREP, RNF216, RRP7A, MLLT11, S100A13,
ZBTB43, HIRIP3, TESC, MRPL30, GOSR1, ATIC, IPO4, EIF1, VPS28, FCHSD1, DICER1-AS1, ATF1, DENND1A, MIR3652, ZBTB40, YIPF3, GLIPR1L1, MRPL44, POMT1, ROM1, TTC33, GAPDH, FUS, GADD45B, GET4,
SLC48A1, FOXJ3, RNF122, RPL18, DNAJA1, DYRK3, BEX2, SNHG6, GABPA, DMAP1, VPS37B, RPS6, OSTM1, ZNF41, RBM18, ZNF668, NDUFV2, ASB6, PNISR, MCM4, WDTC1, SEMA7A, STK4, NSRP1, CCDC77,
USP28, RPS13, FGF9, MIR760, TMEM219, DNAJC27-AS1, SACM1L, TSPAN17, USP24, RPS8, FBXO25, ATXN2L, SLC25A36, NAB2, PPM1B, UBB, USP36, ANKRD39, ELOB, HCST, ATP5MK, VPS13B, DR1, BCL7C, PDK3,
CCDC85C, MIER2, TRAF2, H2AC8, ABCA11P, ZCWPW1, RSPRY1, NDUFAB1, ZNF671, ATXN3, TFAM, TMEM101, PSMD6, WNT10A, HMGCL, TFDP3, FOXN3, CHCHD5, ZNF17, CCDC18, TUBB4B, GDE1, TMEM25, GOT1, WDFY2,
GIGYF2, FDX1, ARRDC1, RNPEP, ABCE1, FRS3, EIF3D, BNIP2, CCNI, KIF15, B4GALNT1, WNK1, ZNF292, PAAF1, ATG4C, TMEM223, HDDC3, ENO1, GIN1, KIAA1191, REXO4, UPRT, GPAT4, KAT7, ARL1,
VASP, UNC79, GTF2H2B, CAB39, HMX2, KLF6, NFKBIZ, SNORA71E, ARFRP1, RBM15B, CYB561D1, NRG2, IPPK, UTP23, CLCN3, HEMK1, PUS7, FCHSD2, HMG20A, TUBB2A, GUF1, GEN1, ZNF417, GABPB1-IT1, COG2,
CAMK4, POLR1D, GALK1, APEH, RNF126, LCMT1, CPLX3, RRP8, DDX55, FBXW2, MTG1, MIS18A, PDPR, ZNF610, RUVBL1, PINK1, LGALS8-AS1, HNRNPA2B1, CDC42, CCDC88B, TNFRSF12A, H2AC16, HDDC2, LIG3, CAPNS1,
ANKEF1, UBE3C, ZCCHC9, PGS1, PDPK1, TNFRSF13C, CNBP, PPP2R5A, GMCL1, TSTD1, RAB22A, TNRC6A, PEX10, RPIA, PPIB, TBL1XR1, DDB1, NR4A3, LIMD2, USE1, UVSSA, WDR31, KDM2A, PMAIP1, ESAM,
POLG, PCOTH, NDUFC2-KCTD14, ANKRD11, NEUROG2, ARPC5, ARHGAP12, ING5, RAB7A, MCRIP2, SLC35F5, PRPF4, RBM26, TAF8, FIBP, MICU3, NTAN1, E2F6, TEX264, MIR658, MTFR1L, SLC7A5P1, MICALL1, SLC37A3, LYSMD3,
RUBCN, THOC6, ORC2, NFAT5, REEP2, CCNC, ATP5MC1, CCDC138, TRIM14, CIMAP1B, GFRA3, TMED7-TICAM2, TRMT61B, DDX51, SORT1, NXPE3, RAP2B, TBC1D2B, ABCB4, LINC00515, USP34, SEC31A, NUCKS1, CUEDC2, TDRKH,
MRPL16, BAD, ZNF571, SAAL1, ATAD2, PFDN2, GPATCH3, SEPTIN7, ABCD1, MOB3A, H2BC3, HOOK1, PLAGL2, ARHGAP30, MIR4442, KEAP1, ZC3H4, XRCC2, E2F4, CNOT9, APRT, RNF185, CIAPIN1, SPRYD7, ISG20L2,
PTGES2, OTULINL, TRIM61, ZNF271P, ULK4, PPIL1, CTSH, TOM1, MTA1, CCAR1, SNHG11, TOX4, MED20, PIH1D2, CEP95, SYDE2, ERLIN2, MTX2, COQ8A, NUB1, SNORA10, MYH9, SNORD74, METTL6, LASP1,
ESYT2, DNAJC17, HSDL2, MARCKSL1, ZFYVE28, MBD3, STXBP1, RTEL1-TNFRSF6B, SCYL3, SAMD8, PACSIN2, TMEM131L, PLLP, NSMCE4A, SEC11C, LIAS, XPO7, KIF16B, CHMP1B, FHIP2B, RERE, POLR2J2, CHAF1B, FBXL6, ZC2HC1A,
ARPC5L, SMURF1, TSC2, GTF2IRD2B, HAX1, HNRNPH3, FASTKD1, SS18L1, KLF12, ZNF580, MFAP3, PTPRE, HTT-AS, LIMA1, RFTN1, UPF1, FAF1, DEDD, ABCD4, AGA, APBA3, ACADSB, TAF5L, ZNF408, USP4,
HSF1, ZDHHC20, CD69, CSGALNACT2, TIMCC, CITED2, GCLC, SLC36A4, PDLIM1, INO80E, AZI2, AP2M1, UBAP2L, MIR636, SYT5, DDTL, CWC15, PGPEP1, CAND1, UROS, MTIF3, MARCHF10, TRIM52, USH1G, TLR5,
CTBP1, CHD8, FPGT, SLC66A2, CTCF, BIRC5, BRF2, H2AC18, CORO2A, MARCHF5, KDM7A, MCOLN3, SSH1, PFN2, ASB7, NEIL2, EMC9, CENPW, LLPH, UCHL5, REEP5, RPL37, EMG1, LIG4, ARPC1B,
ZFYVE19, LY75-CD302, WDR54, SH2B3, SNORD54, ARHGDIA, SRRM2, NEURL2, ZNF652, RPUSD1, TDP1, BMPR2, ZFAND3, ETHE1, CALCOCO2, RNASEK, FARP2, UBTD2, GATC, RPL22, NPTN, USP20, NUFIP2, CEP57, PNKP,
IL21R, NOC4L, PMS1, EDC4, ORC5, SLC66A1, COQ4, TTC7A, ZNF747, UTP15, SLC15A4, CRACR2A, GNB1L, ZNF565, NR6A1, BCL7B, GBA1, H3C4, MBD6, MLLT10, CIMAP1D, SLC25A22, RRP15, MIR3928, WDR27,
PACRGL, TRA2B, SLC25A4, DDX50, SF3B4, SNX13, SNHG4, ABLIM2, ZNF517, PSCA, H2AC7, ECE2, ANKRA2, PRKD2, ZSCAN25, DUSP10, BLOC1S5-TXNDC5, GNS, MPP1, EGR1, ZNF267, DCAF5, RRM1, UBE2D1, MAPK6,
RPA2, BMS1, SLC25A17, UPF3A, LITATS1, MRPS33, ATG16L1, CFAP53, TMEM9B, MZT2B, MTERF2, INSIG2, BCL2L12, PGAM5, PWP2, SRRM3, SLC2A5, ACBD7, SEC62, ARF5, XPOT, VAPB, CNNM4, AP2A2, NABP2,
MRPL14, COX5B, E2F5, CELF1, MYH10, SLC9A7P1, MIR4651, FOXJ1, HIF1A, HINT3, ARHGAP33, DDX49, ISY1, CCDC6, YIF1B, PRRT2, NANP, TBCD, COA4, PPP1R8, RNMT, FNTB, AP1B1, BPNT2, TATDN1,
KCTD17, POLG2, CHD1L, ZNF581, EIF5A2, ENTPD4, B3GALT4, RPS27L, TFPT, WASL, GJA3, ACSF3, TVP23B, RBM3, RPS9, NBN, TELO2, ZNF646, ZBTB2, IGF1R, SRCAP, NCK1, VPS37D, TAB2, TSFM,
RPF2, GLI4, DNAJA3, SIRT6, RDM1, STX2, LINC01816, TMEM126A, PMM1, DYNC2LI1, NR1H2, ISOC2, MIR1307, ALKBH5, MTERF1, CXXC4, MAZ, ACKR3, RFX2, MRPL21, RPL10, KXD1, SMYD5, UNK, CYP4V2,
STRBP, SPTY2D1, SUMO2, HLF, MIR4530, MAPK1, BFAR, OTUD7B, TMEM126B, ZNF490, TFDP1, DCAF6, PDCD10, POLI, PRRC2C, MPST, ERO1A, APPBP2, C1D, RMRP, DDB2, DPCD, SNX10, BLMH, CHURC1-FNTB,
WDR45B, EXOG, SDF2, PNRC1, AFG3L2, COG7, RNF11, INPP5E, KLHL20, CD164, RP9, DYNC1H1, NOL9, LTN1, JAKMIP1, RRAD, PUS7L, NEK1, TBC1D20, FAM131A, SRSF1, MRFAP1L1, PPP1R3E, RUNX3, ZNF212,
SSBP4, WDR35, PLD2, EDA2R, ZNF786, CBX2, NDUFS6, RAB38, MTIF2, PRKAR1A, MTRR, AP1S3, AGK, THRAP3, LIMK1, NOD1, TCAF1, ZC3H12A, SCARNA13, GCLM, ZDHHC5, ATE1, PHB2, ELAPOR2, CTNNA1,
RPL21P28, LIPT1, DAZAP2, LRRC49, LAMP1, CCT6A, PDCD1, CCDC82, PNKD, PLEKHF1, SRSF6, SNORA9, DBF4, LPCAT1, CCP110, NOP10, PAQR8, SNRPD1, HSPA4, DUSP14, RNASEH2A, KDM3B, RASL10B, SNTB2, LMLN,
GCN1, ZNF202, MDH1, PDZD7, TENT5C, TMEM231, ERICH1, DDX3X, ELP3, SGPL1, DNAJC24, OR4C46, KDM8, IDS, RARS1, SENP5, TBC1D10C, RPL31, POMP, MTTP, VPS18, C1QL4, TMEM132A, WDR81, HNRNPF,
MRPL48, HIRA, TAB1, SNORA52, FYN, KCNQ5, SMC3, P3H3, BOK-AS1, BEX4, H2AC6, PCM1, EIPR1, ZFHX2, CCNH, MEGF8, FUBP3, RHOF, ZSCAN20, MKRN2, URB2, QSOX2, PITPNA, ACSL1, EIF6,
CCND3, VCPKMT, ABCB6, RAB40C, NFIC, TRMT10A, TBCEL, KBTBD6, EIF3G, DOK3, TAGLN2, SLCO4C1, TMEM177, HSPA9, KCTD10, MRPL18, ALDH5A1, GLB1, SPA17, NAF1, ZNF30, REL-DT, TBC1D2, PRKAB2, BOP1,
FIGNL1, NDUFS7, GTF3C3, CEP170, NUS1, IFT20, MAP4K5, SCARNA2, MKNK1, SUPT6H, SLC27A5, CHTF18, ATOSB, GNPAT, STMN1, EME2, LRRC14, PRMT9, COP1, SNHG20, MEIS2, FAM86EP, SCAP, BTBD7, PPIL3,
ATP5PO, ZNF3, SNORD15A, FTSJ3, MYO1G, RNF115, MIR1915, UBXN2B, UBE2S, H3C14, ATF4, ZNF76, SPRED2, KCTD5, STX17, CDK6, FOXA3, RAB2B, H2AX, ESPL1, PPFIA1, KDM5B, CASC3, TOP3B, SEPTIN2,
LSP1, DYNC2H1, IFT88, KDM5C, GTF3C2, ZNF778, WDR33, ARMC9, GLRX5, EXD2, TCEA1, NUP93, FAM162A, DPP7, FAM20B, SEC23IP, EXO1, LMAN1, H1-5, GMPPB, COPE, GPX4, MIR132, CDK5RAP1, GMEB2,
ARHGAP45, EPN1, USP33, EIF3J, SLC17A5, PGM2, TRIM37, LCORL, ENGASE, DDX21, TMEM50B, TARDBP, TMEM222, CRYM, COG8, RPL41, ERCC1, SEC14L5, GALK2, RETREG2, LRWD1, TMEM161B, HPDL, CPLANE2, RAD1,
YAF2, CUL3, MOB4, PTCD3, HOMER1, KIF18A, CEP19, POLR2J4, BCAS2, METTL25B, TXNDC12, EARS2, FBXO15, DCP1A, THOC1, MBD2, ZNF628, MIR3184, KYAT1, NSFL1C, MGST3, NUP58, DNMT1, DNAJC7, ZNF397,
PRKACA, PSMC3, TMCC1, NT5C3A, STX18, SLC25A40, CMTM3, EML3, VKORC1L1, ELOVL2, ICE2, GSK3A, DNAJC5, PSMC5, PIGO, PABPC1, RPL29, SP100, ZSWIM7, PRMT1, MRPL40, TRIO, RAD21-AS1, HS3ST5, SLC30A6,
ZNF34, SDR42E1, MIB2, JDP2, PRICKLE4, DENR, GRB2, PRPF18, SNRPG, UBE2G2, SLFN11, RABGAP1L, GNPNAT1, VPS72, FAM234A, RAB3GAP1, ARHGAP1, KMT2E-AS1, NRBF2, RDX, BATF2, CREBL2, MRPS28, WASHC2A, ARHGEF2,
NIPSNAP1, BABAM2, DDX59, CHRAC1, CIRBP, LUC7L2, WRAP73, KIAA0753, HELQ, RGS5, SMARCD3, TSLIG3C, SLTM, ORAI1, GTF2H2, SECISBP2, OGFOD2, GNG5, BAX, SURF2, MIR212, SHQ1, NPC2, PABPC1L, HSDL1,
LENG8, PGP, SLC9A2, PLD3, MTFR2, HACD1, RMND1, GLTP, SPAG7, XRCC6, PLA2G6, SPATA2L, H2BC8, PDIA6, STX16-NPEPL1, MAN2C1, ZNF195, RBBP5, GAN, ZMYM5, EFR3B, EIF1AD, ANKS6, PHF19, SEL1L3,
SLC1A1, RMDN1, FBXW8, MCM2, MIR4515, SFPQ, PGAP1, GPS1, KDM5A, TMEM33, KBTBD4, SH3RF1, SLC50A1, IFITM1, ZNF740, PPP4R3A, ZNF586, PTMA, ZNF507, TMEM167B, PRCP, TP53, DNAAF5, NHERF2, SNX19,
UBE2E1, CCDC106, PNMA1, RNF168, LAS1L, EML4, PDE12, VPS53, NOC2L, HERC4, BRIP1, PTMS, BRD3OS, MFSD2A, IMMP2L, ZNF174, SOD1, TFRC, STOML1, CTSB, NSA2, DOP1A, CNOT7, ATXN7L2, BTBD9,
SIN3B, COPS9, WASHC2EP, H2AC19, RAD50, CNOT4, PRKRIP1, CRELD2, OGFR, ATAD1, RAB33B, PURA, NEAT1, ITFG1, RABGEF1, SNHG7, UBE2J2, ST8SIA4, MSRB2, HMGN4, THAP10, TPST2, PARD6B, LRRK2, HEATR5A,
MRPL10, ADAR, FAM114A2, BTF3L4, MTBP, SYPL1, SEM1, SERPINH1, PHYKPL, MRFAP1, U2AF1, RAB36, CENPC, RAPGEF6, DBF4B, MSH2, NKAPL, TMX3, DTD1, MTF2, ABHD3, ZNF432, ZNF264, CD274, EID2,
CANX, DOHH, CCDC40, MRPS34, ESRRA, STMN3, MCMBP, SRSF5, ZBTB1, RPS6KA5, PRKX, ELOVL4, ZC3HC1, SLU7, ZNF234, ACTG1, PRKAR2A, SLC25A15, CBX3, SF3A3, PRIM1, BANF1, H2AC2P, PTBP2, FBXO30,
KRIT1, ZNF276, UNC45A, ZNF251, TMEM41A, UEVLD, PHF7, ZBTB35, FAM86C2P, RFESD, CRYBB2P1, WDSUB1, LUZP6, TUT7, TOB2, EPN2, FAM86C1P, PEX12, RPS3A, TET2, NME1-NME2, NPEPPS, MRRF, CD59, TRNT1,
TYMP, DZIP3, PRDM15, GFI1, CDC42EP5, SCLT1, CYB5R2, KIF3B, TRAF6, PRKCSH, ZC3H10, RING1, DNALI1, N4BP2L1, RPS24, MAST3, HADH, MEPCE, SLC39A10, DIAPH1, LSG1, CTTNBP2NL, AHCYL1, DCUN1D3, AMACR,
MFN2, FMNL3, LRPPRC, TGFB1, NRF1, NIF3L1, R3HCC1, ALKBH3, PPID, PCGF3, OPA3, SLC35A1, SMPD4, UBR1, TADA2A, SMPD1, PHETA1, LRP11, MIR4513, DDX17, CCDC57, PUM3, URM1, DDX5, SSR4P1,
ECI1, TONSL, ELOVL1, IFNGR1, SLC35E3, SNORD35B, SPTSSA, EXOSC3, EAF1, CBX7, SUSD6, P2RY11, TOMM22, B3GAT3, CPAP, BCS1L, WDR89, SLC25A25, H4C6, ABHD13, PCK2, WDR83OS, ISY1-RAB43, ZNF500, MRPL36,
GLYCTK, PCBP2, CENPU, ING2, SPPL3, PSMF1, RAD51C, TIGD1, JMY, RAB11FIP3, METTL15, TMEM63A, FOSB, SLF2, ANAPC13, PBRM1, CMC4, H3-3B, CDNF, POLR1H, SNHG12, GGACT, PPP1CC, FNDC1, SNRPA1,
API5, ACO1, ZNF791, ZNF805, MGA, ING3, ACACA, PSPH, PIGG, CNN3, BLTP3B, MED28, ZNF141, EEF2KMT, SCIMP, TMSB4X, BCKDK, RGL2, FOXK2, FYRD1, NUP133, PEX5, TXNL4A, FASTKD3, HSD17B10,
GOLGA5, RNF139, ANAPC16, SMG7-AS1, DEPDC5, BTBD6, WDR6, H4C11, EIF2B1, RBKS, STK11, MATR3, DYNC1LI1, ZBTB33, SLC27A4, PTPN2, MYO9A, RPL22L1, DGUOK, EPHA3, ADARB1, CLCN7, ANAPC10, PABPC4, SOCS4,
ARL8B, ATPAF2, FAM86B1, TMEM170B, ZCCHC4, OTUD4, BCDIN3D, TOR1B, COPS2, UBXN11, OXSR1, BET1L, CASP3, RPL9, PRKCB, ZRANB2, CRLF2, ANKRD54, NUDT3, STAG3L4, HEXIM1, FXN, PPP2R5C, ASXL2, PPIG,
NUDT6, TIPARP, ITGB3BP, LY75, GPR137C, NDUFB6, HNRNPU, CCNL1, LCK, TBC1D22A, SLC25A51, PDCD2L, RPS6KC1, PMPCA, MTO1, SPATA24, ENTPD5, MTMR1, PUS1, IL4R, GFM2, KPNA1, MIR3917, BRD7, VPS26A,
RELT, MTOR, TK1, LRRC8B, ADIPOR2, CLK2, YTHDC2, CHST14, TSC22D4, AP5Z1, ANXA8L1, PAPOLA, AP3S2, B4GALT5, SGTA, SOCS1, GTPBP4, UBAP1, TRIP11, ZNF302, PRRT3, AMDHD2, UBE2Q1, USP9X, MIR1539,
ZFP62, SEPTIN11, PAXBP1-AS1, NDC80, ZKSCAN2, PAK4, FNIP1, DYNLRB1, SCARB2, AMDHD1, AFTPH, IMPDH2, RAD9B, NARS1, PSMG3-AS1, HACD3, YME1L1, SOCS5, POLD1, VPS37C, VPS13C, SNRPB, RNASEH1, TOPBP1, DNAJC15,
PGBD4, SVIP, ACBD6, SNORA71D, ZDHHC12, BRAF, NUP54, ERLEC1, KIAA1143, EIF4A3, MAP3K20, ZDHHC16, SLC10A7, NOP53, LZIC, SEC22C, TWSG1, SPAST, ANKS1B, NPLOC4, PGBD2, SLCO4A1, NOP56, THSD1P1, MALAT1,
ALDH3A2, CEBPB, ZPBP, SERGEF, TMEM179B, CAMTA2, MFSD11, PURB, LEPROTL1, ARID4B, HSPA8, DCP1B, FAM117A, MIR4674, RRAS, MED10, NDUFB10, SMAP2, MIS18BP1, UBC, KIF9, DUS4L, F7, BCAS4, USP3,
HTT, TMCC3, RCC2, TIGD2, RHBDD1, MECP2, RYK, TAMM41, PKNOX1, CCZ1B, ACTR8, TBC1D9B, SDC1, OGA, TRUB2, ESCO1, KLHDC2, ZNF846, SERPINB9, IRF2BP2, RIOX2, MARK3, RNU11, NECAB3, SREK1IP1,
IL2RG, DPH1, CTSA, GRPEL2, NDUFS3, MXD3, EDC3, MRPS5, RBM22, NDUFB9, TWF2, DNAJC8, CLASRP, JAK3, RTEL1, SERPINI1, ATP13A1, EIF4E2, PRELID3A, CRLF3, ZBTB37, ARFGAP2, ST6GALNAC6, NUCB2, CLK4,
H2BC20P, PLPP5, PALD1, FAM3C, POLR2J3, IVNS1ABP, NIT1, ZNF70, CRTC1, LSM14B, FAM133B, MARCHF8, EPC2, ERCC3, NSUN2, TMEM120B, H4C9, DSTYK, PALM2AKAP2, SDCCAG8, EWSR1, RPL38, APPL1, ZBTB45, ZFAND2B,
SH3BP1, SLC25A12, TNNC1, PPIH, MACROD1, EXOC2, EIF3B, MRTO4, MIMS1, CFAP52, FHIP1B, RASAL1, TPP2, FBXL19, RNF114, GSTCD, MS4A1, EDEM1, TIMP1, NXF1, MKKS, SWAP70, CDC26, TTI2, SNORD46,
ZNF511, METAP2, GTSF1, TMEM185B, ZMIZ1, GAS5, POLL, MGMT, WDR36, SERTAD2, POLQ, UBFD1, MTPN, SMARCA4, BLOC1S1, RAB6A, CCDC7, UBE2B, ALG3, CCT7, UFL1, NFIX, HNRNPUL2, NCAPH, TPI1P2,
ATF7IP, SNHG10, SSBP1, CCNT1, CD83, SVOP, TTC19, GPR137, FIZ1, RAVER1, LIN7C, FARS2, RABEP1, CCDC137, TIMM21, TTC5, FPGT-TNNI3K, CNP, CLTC, ACAD9, ATP5PF, SSRP1, MRPL51, DHCR7, RPL34,
B4GALT7, MED4, KHDC4, HPS5, SUPT4H1, GNB1, DUS1L, HADHA, ADPRS, SRSF3, GFM1, LYPLA2, RPL11, ENOSF1, GSN, HNRNPM, RBM7, SAP30, VOPP1, H1-4, CAMLG, RSRC2, FAM168B, LRRC75A, RPS20,
DCDC1, DRG2, TP53I13, AARS2, MYADML2, SLC25A5, ZNF524, RAN, CPPED1, CCT4, BRCA2, MIR4453HG, DRC9, INPP5D, DOCK2, PDXK, NIBAN3, ATP6V0A1, TMEM187, RNF24, MAPKBP1, GABARAP, POFUT3, CNPPD1, CSAD,
COIL, IL11RA, CD302, TPRKB, TSC1, POLDIP2, NINJ1, SLC12A4, TTPAL, ULK2, SYNCRIP, CCDC71, ELK1, METTL22, TSN, TOR1A, LINC00526, PPP4R2, COA5, NOL12, MOGS, SMG7, MTRF1, AGO1, CAPN10,
RHOH, COPS7B, CLTB, TMED7, FSCN1, SNORD76, ABI1, SNORD77, PBX3, ZBTB25, HEXA, PRKN, ASPSCR1, DRAP1, USP30, USF2, BUD13, MTMR14, PLAGL1, RELL2, SPATA7, DIABLO, ACBD5, SYNJ1, ZKSCAN4,
DOK1, RPS15, DRC2, WSB2, ADCK5, AXIN1, PPP1R2, RSF1, TAF1C, HADHB, HMOX2, SLC22A20P, ESYT1, ATXN2, RNF32, ZNF480, TMEM214, MPP3, SFT2D2, NDUFB7, PRKAR1B, SNAPC2, FAM86HP, GABPB1, AUH,
NCBP2, TRIM62, DUSP2, SPANXA2-OT1, ESPNL, STX16, NKTR, BCAP31, NME3, PXMP2, SPDL1, STAT1, AFG2A, ITPR1, ZNF513, MTCP1, EBNA1BP2, CARS2, CCDC97, ETV2, ELAC2, ST3GAL5, RAD18, RBM39, PPCS,
EPHA1, MIR22HG, OR2T1, ZER1, WDR74, UBL3, IBA57, XTBD1, EEA1, SNRPD3, TACO1, METTL1, ZNF398, CCDC74B, GPD1L, IDH3A, RNF145, IRF5, AXIN2, MFSD12, DEF8, CSTF2T, RAD52, UTP20, ZYG11B,
POLR1A, INKA2, STX4, TRIAP1, PTGES, EIF5B, ERLIN1, CTSC, SYTL1, THUMPD3, AMPD2, HNRNPA1L2, SNAPIN, CDC42BPB, B4GALT1, PARK7, MARCKS, ARL3, ZNF767P, ZNF548, ZCCHC12, CPEB3, IMMT, HNRNPUL2-BSCL2, MOSPD1,
PRPF39, SNORD75, EEFSEC, PRRG2, SNORA70, ZFAT, THNSL1, WDR55, SLC25A6, RPL37A, MAP1LC3B, MZB1, GARRE1, CERK, NPAS4, TRMT10C, PDZD8, COX7A2, IFNAR2, ZNF644, NMRAL1, CHCHD1, PDIK1L, HACE1, POLR2C,
DGKQ, BTAF1, WSB1, PDCD11, MICU1, ZNF384, CYB5R3, HDAC3, RAC2, ELMOD3, SRSF4, ARL13B, DPM3, CDC25B, IFT52, ZNF569, SLC39A6, UBE2N, ZNF630, KDM1A, WNT11, MIX23, STX18-AS1, SURF6, NFKBID,
NTN1, TEX2, H1-2, SSU72, DNAJA2, UBAC1, CSTF1, BRPF1, H4C3, RHOT2, LMNB1, ACRBP, SLC4A11, REPIN1, LY9, NOL7, CTDNEP1, GBE1, AK2, PCBP1-AS1, DEXI, FANCI, BAG5, CRABP2, DENND6A,
SNORD78, MBD4, NTHL1, EIF4H, PSMA7, PORCN, TMEM208, FYTTD1, SECISBP2L, CUL2, GGT7, HEBP2, ATP6V1C1, MALT1, ANKRD46, IRAK4, FERMT3, SPHK2, CEP43, SESN3, AGO3, ENKUR, SLX9, SBNO2, OGDHL,
THUMPD1, PNPLA6, SGCE, MIR1282, ODAD4, CYBA, TRMT6, RANBP2, DDX20, NXN, UBA2, GLG1, TRAPPC6B, CLASP2, SKIL, PIGM, SEC24A, RHBDF2, SETX, RPS2, GGCT, SAMD4B, CLUH, YIPF6, IGFLR1,
ORMDL1, REV1, CCAR2, TMX4, PTK2, LAMTOR3, KDELR3, HILPDA, TTC4, WDR7, SPSB2, SLC35H1, PPA1, SOWAHC, PHKB, CNOT2, TEX14, CHTOP, PARP1, EIF4G2, H2BC4, DOCK10, KIF2C, MND1, PIAS1,
RAB20, CALR, CAHM, ICAM2, GNL3, TBC1D13, CYB5R4, COPS4, TMEM87B, MICOS10, APOBEC3B, TSGA10, KLHL18, KIF13B, PDHB, GTF2B, SIRT7, AKR1A1, LRRC1, DHX15, KLF3, ZNF197, PFDN5, ERF, UBE2W,
CCDC152, ORAI2, CLINT1, CDC42SE1, ARIH1, ZNF700, SLC35A3, HNRNPUL1, CASD1, HABP4, METTL4, EDF1, ATAD2B, IFT56, PCCA, ATG16L2, PCCB, NR2C1, RECQL5, HARS2, KDM4C, FAM86DP, SLC52A2, MIR4738, KRR1,
SLC9D1, DAP, RPL3, SIRT5, ATR, CYP2U1, CDKN2D, ZNF470, SLC16A9, ASPHD2, NECAP2, ATRN, PSMG3, EGLN2, PIGY, HIBADH, WWTR1-AS1, RPS17, LIPT2, EEF1AKMT2, ATL1, LYRM1, NFE2L3, MAN2B2, PDSS2,
PEG10, MYCBP2, RNASET2, TBC1D30, ANKRD44, PPP3R1, ZNF557, RIGI, ELP2, LINC00240, SNRNP27, POLR3H, HDHD5-AS1, DNAJC2, MPDU1, DESI1, TAPBPL, ZBTB4, SNX8, MIR1281, NABP1, MEX3D, FZR1, KLHL22, OXSM,
RWDD3, RPS2P32, PTBP3, ADRM1, KIAA0232, SH2B2, PLEKHA4, ZNF354A, HCG18, EPRS1, LRRC47, DOLK, ARPC4-TTLL3, NFXL1, ABHD6, SPRYD4, MGAT4B, DCUN1D2, ZFAND5, MIR423, CD2BP2, H3C15, CTHRC1, CLPB, DNAJC11,
SMARCD1, EXOC3, STXBP3, PRDX2, ODAD3, RNF146, BMS1P4, NAT9, IFT140, MYD88, DBN1, ASB3, PRKDC, SH3GL1, DDX11L2, ZNF594, BOLA3, SIRT1, SSR3, MPI, SNRNP200, ZFP36L2, MIR4258, RPS19, DCAF1,
RFX3, RLF, THOP1, CSPP1, NMNAT1, CYP20A1, UBE2I, RSAD1, GFOD1, KHDC1, PDCD6, SLC16A1, RNF214, TTC9C, PGK1, NDUFAF1, MAX, MED23, CTDSP1, RPS4X, MBTPS1, WIPI2, NOL6, APPL2, LACTB,
ZBED8L, PFKP, LRPAP1, SRPK1, MOAP1, PCNT, HSPA13, MRPS31, SASS6, USP21, PCIF1, HCN3, APOM, UBXN8, ST6GAL1, VPS25, HP1BP3, MAP6D1, ZNF35, YWHAG, LUC7L3, SCN8A, STARD3NL, NOL10, ESF1,
HOOK3, RNF19A, SERPINE1, FGF18, AURKAIP1, MRPS14, TXNDC9, KBTBD3, MINDY3, RMI2, HENMT1, DNAAF1, GGA1, MITD1, PPME1, SLC35E2A, SLC25A10, FOXH1, DNAJC27, VCPIP1, MKNK2, GALE, MRPS18C, PRR14L, FEZ2,
POFUT2, ENTR1, CARMIL2, ZNF425, ALAD, ZNF597, CYCS, ZNF542P, MIEF1, MRPS10, SENP6, CFAP97, NUF2, MIGA1, WDR75, IFI6, SNORD43, STRN4, RFC4, MAP4K2, ZNF749, CD52, PRKAA1, RAPH1, ALG10,
RAB10, UBE2D2, SDHAF2, SFMBT1, CMPK2, PJA1, SHARPIN, ERCC5, TOPORS, PNPLA8, ATP13A2, SNORA64, ZNF584, PEMT, KBTBD2, YIPF5, SLC25A39, ATP5F1D, MAN2A2, SMG6, SLC11A2, PDP1, ABI2, FBXO10, SH3BP5L,
CLPX, UBE2Q2, ZNF165, KCTD18, LCLAT1, CEP72, UBE2V2, SINHCAF, BTBD1, ZNF10, LINC01530, FAN1, ATG9A, AURKA, CEP83, UNC50, DHFR, CCNG2, EHD1, INO80B-WBP1, LONP2, CDC73, HSPB1, CEP112, CDK4,
ZNF322, EIF3A, FLVCR1-DT, GGPS1, BORA, SLC7A5P2, COX19, ZPBP2, DNAJC21, ATP6V0A2, SFXN2, RHEB, LSM12, RBM28, LYPLAL1, TRAPPC2B, GOLT1A, PRRC1, ENO1-AS1, TMPO, TAF10, COMMD6, TRAM2, RFNG, PCGF5,
USPL1, PRPF3, ZNF418, ZFYVE27, BZW1, MMAA, CCDC127, EIF4G1, AVL9, RTTN, PPM1J, LRRC27, CAMK2N2, DPY19L4, PIK3R2, POLDIP3, CBL, TMEM131, ELAC1, YTHDC1, MATCAP1, CHURC1, ATP6V1G1, SUMF2, SLC39A13,
NFIL3, KLHL5, DCAF10, CPSF7, GOLPH3, SLC25A23, ILDR1, AP1G1, RETSAT, RINT1, CRBN, IGHMBP2, NGLY1, GXYLT1, SDHB, KMT2E, UBP1, BSG, POLR2M, FKBP1A-SDCBP2, ANKRD49, RPS11, GMEB1, FBXO4, ZNF146,
ALDH16A1, DOT1L, SRD5A1, CC2D1A, AKT1, MRPL58, CHAMP1, CCDC9, UQCRC1, PXK, IRF4, SPAG9, ZNF599, AGTPBP1, ZBTB39, COX10, BUB1B, CNOT10, SLC35E2B, TBC1D10A, CHIC2, LMBRD1, INTS1, GMIP, PHIP,
SPOP, ADPGK, ITGB3, GEMIN8, ZFP14, RPL21, ATP6V0D1, YIPF1, CREBBP, NFYB, MEX3C, RPL14, SNHG15, DDAH1, MIPEP, NUP188, TSPAN4, POLR2A, CDK13, ACAD8, ACSL4, CDK17, STYX, ATP6V0B, PCNP,
SDHC, INTS12, USP32, NUP107, CCDC107, PTPN7, RAP2C, WRAP53, TRMT10B, VPS33A, DICER1, THYN1, CIAO1, PCBD2, MRPL3, NAB1, EFCAB7, GNG7, ZDHHC23, FAM168A, EP400, SNX2, CLNS1A, DAZAP1, CFAP57,
RAB5A, GNL2, CACYBP, HARS1, CIB1, CUTC, ZNF816, NPM1, RPP38, ECHS1, ASCC1, NLE1, STK10, NME1, FBXL9P, HNRNPA0, AMZ2
